Gene set: GMP biosynthetic process
Species: Homo sapiens
Database: Harmonizome dataset GO Biological Process Annotations 2025
Description: The chemical reactions and pathways resulting in the formation of GMP, guanosine monophosphate. (Gene Ontology, GO_0006177)
Link: http://amigo.geneontology.org/amigo/term/GO:0006177
Set type: biological process
Association: gene-biological process associations from curated gene annotations
Measurement: association by literature curation

Genes (7):
AMPD1, ATIC, GART, GMPS, HPRT1, PAICS, PFAS
